Atenolol
Homo sapiens, Harmonizome dataset CTD Gene-Chemical Interactions

An ethanolamine compound having a (4-carbamoylmethylphenoxy)methyl group at the 1-position and an N-isopropyl substituent. (Chemical Entities of Biological Interest Ontology, CHEBI_2904)

Link: http://ctdbase.org/detail.go?type=chem&acc=D001262
Set type: chemical
Association: gene-chemical associations by manual literature curation
Measurement: association by literature curation

Genes (41):
- RYR2 (ryanodine receptor 2)
- KCNQ1 (potassium voltage-gated channel subfamily Q member 1)
- CASP3 (caspase 3)
- SOD1 (superoxide dismutase 1)
- NOS2 (nitric oxide synthase 2)
- ADRB3 (adrenoceptor beta 3)
- NPPB (natriuretic peptide B)
- MAPK3 (mitogen-activated protein kinase 3)
- SOD2 (superoxide dismutase 2)
- FASLG (Fas ligand)
- REN (renin)
- FAS (Fas cell surface death receptor)
- ADRA2A (adrenoceptor alpha 2A)
- ATF1 (activating transcription factor 1)
- ADRB1 (adrenoceptor beta 1)
- APOB (apolipoprotein B)
- GJA1 (gap junction protein alpha 1)
- NPPA (natriuretic peptide A)
- EDN1 (endothelin 1)
- LIPC (lipase C, hepatic type)
- CACNA1C (calcium voltage-gated channel subunit alpha1 C)
- SLC22A1 (solute carrier family 22 member 1)
- MAPK1 (mitogen-activated protein kinase 1)
- EGFR (epidermal growth factor receptor)
- KCNJ2 (potassium inwardly rectifying channel subfamily J member 2)
- FKBP1B (FKBP prolyl isomerase 1B)
- CREB1 (cAMP responsive element binding protein 1)
- AGT (angiotensinogen)
- GRK2 (G protein-coupled receptor kinase 2)
- ADRB2 (adrenoceptor beta 2)
- INS (insulin)
- CAT (catalase)
- G6PD (glucose-6-phosphate dehydrogenase)
- AMY1A (amylase alpha 1A)
- APOA1 (apolipoprotein A1)
- GJA4 (gap junction protein alpha 4)
- PLA2G4C (phospholipase A2 group IVC)
- PTGS2 (prostaglandin-endoperoxide synthase 2)
- B2M (beta-2-microglobulin)
- APOA2 (apolipoprotein A2)
- ABCB11 (ATP binding cassette subfamily B member 11)
